retinoic acid biosynthetic process
Rattus norvegicus, Gene Ontology annotations

The chemical reactions and pathways resulting in the biosynthesis of retinoic acid, one of the three components that makes up vitamin A.

Identifier: GO:0002138
Synonyms: retinoic acid anabolic process; retinoic acid biosynthesis
Parent terms: is a diterpenoid biosynthetic process; is a retinoic acid metabolic process; is a monocarboxylic acid biosynthetic process
Child terms with annotated genes: 9-cis-retinoic acid biosynthetic process (7)
Aspect: biological process
Evidence codes: IDA direct assay; IEA electronic annotation; IMP mutant phenotype; ISO sequence orthology; ISS sequence or structural similarity

Genes annotated directly (8):
- Aldh1a1 (aldehyde dehydrogenase 1 family, member A1): involved in, IMP PMID:21138835
- Aldh1a2 (aldehyde dehydrogenase 1 family, member A2): involved in, IMP PMID:21138835; ISS; IEA; ISO
- Aldh1a3 (aldehyde dehydrogenase 1 family, member A3): acts upstream of or within, ISO | involved in, IMP PMID:21138835; ISS; ISO
- Aox1 (aldehyde oxidase 1): involved in, ISS; ISO
- Dhrs3 (dehydrogenase/reductase 3): involved in, ISO
- Dhrs9 (dehydrogenase/reductase 9): involved in, IDA PMID:21138835
- Rbp1 (retinol binding protein 1): involved in, IEA
- Rdh10 (retinol dehydrogenase 10): acts upstream of or within, ISO

Further genes annotated to more specific terms (3):
Aldh1a7 Cyp1a1 Aldh8a1
